Slco5a1
Mus musculus, miEAA, NPInter mature

microRNAs (3):
- mmu-miR-124-3p
- mmu-miR-1904
- mmu-miR-7a-1-3p
